microRNA set: RP11-386G11.10
Species: Homo sapiens
Database: miEAA, NPInter mature

microRNAs (49):
hsa-miR-200c-3p, hsa-miR-3194-3p, hsa-miR-197-3p, hsa-miR-429, hsa-miR-3973, hsa-miR-136-3p, hsa-miR-15b-5p, hsa-miR-96-5p, hsa-miR-21-3p, hsa-miR-6866-3p, hsa-miR-874-3p, hsa-miR-4436b-3p, hsa-miR-29a-5p, hsa-miR-328-3p, hsa-miR-876-5p, hsa-miR-1271-3p, hsa-miR-490-3p, hsa-miR-182-3p, hsa-miR-487a-3p, hsa-miR-4534, hsa-miR-20b-3p, hsa-miR-330-3p, hsa-miR-320c, hsa-miR-4649-3p, hsa-miR-3911,
hsa-miR-486-3p, hsa-miR-4429, hsa-miR-320b, hsa-miR-320d, hsa-miR-5196-3p, hsa-miR-6511a-3p, hsa-miR-93-3p, hsa-miR-1224-3p, hsa-miR-135b-5p, hsa-miR-154-3p, hsa-miR-346, hsa-miR-29b-2-5p, hsa-miR-3162-3p, hsa-miR-338-3p, hsa-miR-371a-3p, hsa-miR-6511b-3p, hsa-miR-379-3p, hsa-miR-424-5p, hsa-miR-184, hsa-miR-301b-3p, hsa-miR-642a-5p, hsa-miR-200b-5p, hsa-miR-3190-3p, hsa-miR-188-3p
